Organism: Homo sapiens
Source: Enrichr library Rare Diseases GeneRIF Gene Lists
Set type: genes associated with a disease
Resource: https://www.ncbi.nlm.nih.gov/gene/about-generif

Genes (9):
DBT, BCKDHB, DLD, PCCB, HEXB, PIGA, MMUT, BCKDHA, MTOR

Set: Maple syrup urine disease
